ZNF800 (zinc finger protein 800)
Homo sapiens, ChEA3 tissue library, prostate

Content: genes co-expressed with the factor in samples of this tissue

Co-expressed genes (300):
PURB SEC24A LARP4 PANK3 ZNF148 WASL NUP50 ACAP2 FNIP1 VPS37A STAG1 ANKIB1 RB1 USP38 DCP2 ASCC3 SMAD5 WDR36 KLHL11 ATP13A3 FRS2 KIF2A IBTK CSNK1G3 AHCTF1
CCNT1 YTHDC2 SLAIN2 CD2AP UTP15 FYTTD1 KPNA1 HEATR1 THAP5 IPO7 REST UBXN2B ARMC8 DNAJC13 ATR PIK3C2A PRR14L KPNA4 MED13 ELL2 LIN7C FCHO2 TPP2 SELENOI KLHL15
RAPGEF6 BLTP3B ZNF107 MSL2 NUFIP2 PIK3R4 GSK3B FBXO30 XPO4 RBM27 CYP51A1 DHX36 ZNF398 ZNF92 LARP1B ZNF41 NUP153 PNPLA8 SYNJ1 JPH1 SEC24B WDR44 ZNF138 LIN54 ZNF654
DIP2B CNOT4 CDK14 MKLN1 RBAK PGGT1B KLHDC10 AQR MAK16 CHM KCTD9 HBS1L ZBTB41 SMC5 CROT SPCS3 MTX3 SP4 HOMER1 MIER3 MAPK6 USP9X XRN1 ZNF12 LMBR1
YOD1 IDE KLHL9 SLC25A40 SSR1 PLAA ARFIP1 AGGF1 DDX3X PHTF2 GNA13 ADNP2 VCPIP1 MAPK1 SYNCRIP SUV39H2 CAAP1 SRFBP1 TNKS CHIC1 TRIM23 TMED7 UBE4A TMEM41B USO1
NAF1 LATS1 RNF111 PPP1R15B EXOC8 PUS7 MFN1 AGPAT5 G3BP2 HAUS6 GXYLT1 PPIL4 RINT1 NCR3LG1 NFXL1 AMMECR1 APC LMTK2 RPAP3 CFAP97 FEM1B RAB22A MED14 RNF38 USP37
JADE3 ZBTB24 AP1AR TOPORS MID2 RANBP6 MFAP3 DCUN1D1 ZNG1E TBK1 ZNF451 ZNF510 EXOSC3 NKRF GPR180 SBNO1 DDX21 C6orf120 ETNK1 BPNT2 ZBTB33 EIF4G2 PLEKHA8 FOXN2 DENND4C
DHX15 OSBPL11 LYSMD3 RIOK3 TMEM33 ZDHHC20 AKAP11 ZNF28 RPS6KA3 GPD2 CTDSPL2 ARID2 OPA1 ZNF805 G3BP1 CBLL1 ARFGEF1 IREB2 CYCS ZNF678 DNM1L UBQLN1 YME1L1 RCHY1 KDM7A
FNDC3A ACBD5 PRKCI FHIP1A TMEM168 API5 NUS1 CNOT6 QSER1 SAMTOR CUL1 ARPP19 ZC3HAV1 C2orf69 FKTN NEK7 RSBN1L IFNAR1 PCM1 ZBTB11 USP45 SLK CNOT7 SNX13 APPL1
TGS1 TXLNG CAND1 CEP97 NF1 ZBTB39 RC3H2 UBL3 LEO1 CUL3 BRAF RB1CC1 MMGT1 CDC37L1 ERMP1 DBF4 ARK2N RIMOC1 MED23 IKZF5 SENP1 KLHL8 IPO11 PITPNB HUS1
KIAA1586 C9orf72 SCYL2 GPBP1 LEMD3 ATF1 NUP160 SPTY2D1 ZNF468 TIFA PTBP3 TASOR2 GTPBP10 ATL3 GMPS RAB33B LRRC58 TOPBP1 KLHL28 VPS4B LNPEP SGMS2 ASB7 ZHX1 CNOT1
EIF1AX MOB1B COQ10B CUL5 SUZ12 SUCLA2 EXOC5 KIF21A AP1G1 FAR1 ELOVL7 MAP2K4 HSPH1 DGKE UTP20 DNAJC3 FHIP2A BAG4 PPAT MOB4 ZDHHC2 VWA8 SMIM13 FXR1 STYX
